Phenotype: Parakeratosis
Species: Homo sapiens
Database: Human Phenotype Ontology gene annotations
Description: Abnormal formation of the keratinocytes of the epidermis characterized by persistence of nuclei, incomplete formation of keratin, and moistness and swelling of the keratinocytes.
Identifier: HP:0001036
Parent terms: is a Epidermal thickening
Child terms with annotated genes: Hyperparakeratosis (4)

Genes with this phenotype in their diseases (34):
- ATP2A2 (ATPase sarcoplasmic/endoplasmic reticulum Ca2+ transporting 2): Acrokeratosis verruciformis of Hopf (ORPHA:79151)
- CDSN (corneodesmosin): Hypotrichosis simplex of the scalp (ORPHA:90368, frequent)
- IL36RN (interleukin 36 receptor antagonist): psoriasis 14, pustular (OMIM:614204, 8/8)
- TGM1 (transglutaminase 1): autosomal recessive congenital ichthyosis 1 (OMIM:242300); Bathing suit ichthyosis (ORPHA:100976, frequent)
- LDHA (lactate dehydrogenase A): Glycogen storage disease due to lactate dehydrogenase M-subunit deficiency (ORPHA:284426, occasional)
- DCLRE1C (DNA cross-link repair 1C): Omenn syndrome (OMIM:603554, 2/2)
- TRPM4 (transient receptor potential cation channel subfamily M member 4): erythrokeratodermia variabilis et progressiva 6 (OMIM:618531)
- LORICRIN (loricrin cornified envelope precursor protein): loricrin keratoderma (OMIM:604117); Keratoderma hereditarium mutilans with ichthyosis (ORPHA:79395, frequent)
- PERP (p53 apoptosis effector related to PMP22): Olmsted syndrome 2 (OMIM:619208, 1/1)
- RHBDF2 (rhomboid 5 homolog 2): palmoplantar keratoderma-esophageal carcinoma syndrome (OMIM:148500)
- MVK (mevalonate kinase): porokeratosis 3, disseminated superficial actinic type (OMIM:175900)
- POMP (proteasome maturation protein): keratosis linearis-ichthyosis congenita-sclerosing keratoderma syndrome (OMIM:601952)
- RAG1 (recombination activating 1): Omenn syndrome (OMIM:603554, 2/2)
- RAG2 (recombination activating 2): Omenn syndrome (OMIM:603554, 2/2)
- MBTPS2 (membrane bound transcription factor peptidase, site 2): Olmsted syndrome, X-linked (OMIM:300918)
- NSDHL (NAD(P) dependent 3-beta-hydroxysteroid dehydrogenase NSDHL): CHILD syndrome (OMIM:308050, 2/3); CHILD syndrome (ORPHA:139, frequent)
- MVD (mevalonate diphosphate decarboxylase): porokeratosis 7, multiple types (OMIM:614714)
- DSP (desmoplakin): cardiomyopathy, dilated, with wooly hair, keratoderma, and tooth agenesis (OMIM:615821)
- ERCC6 (ERCC excision repair 6, chromatin remodeling factor): De Sanctis-Cacchione syndrome (OMIM:278800, 1/2)
- IRF4 (interferon regulatory factor 4): immunodeficiency 131 (OMIM:621097, 1/1)
- TRPV3 (transient receptor potential cation channel subfamily V member 3): Olmsted syndrome 1 (OMIM:614594)
- CYP4F22 (cytochrome P450 family 4 subfamily F member 22): autosomal recessive congenital ichthyosis 5 (OMIM:604777)
- KRT74 (keratin 74): Hypotrichosis simplex of the scalp (ORPHA:90368, frequent)
- KLK11 (kallikrein related peptidase 11): ichthyosis with erythrokeratoderma (OMIM:620507, 1/1)
- NLRP1 (NLR family pyrin domain containing 1): corneal intraepithelial dyskeratosis-palmoplantar hyperkeratosis-laryngeal dyskeratosis syndrome (OMIM:615225)
- GLS (glutaminase): infantile cataract, skin abnormalities, glutamate excess, and impaired intellectual development (OMIM:618339, 1/1)
- SPINK5 (serine peptidase inhibitor Kazal type 5): Netherton syndrome (OMIM:256500, 8/8)
- ELOVL1 (ELOVL fatty acid elongase 1): ichthyotic keratoderma, spasticity, hypomyelination, and dysmorphic facial features (OMIM:618527, 2/2)
- KRT5 (keratin 5): Epidermolysis bullosa simplex with circinate migratory erythema (ORPHA:158681, frequent)
- CLDN1 (claudin 1): neonatal ichthyosis-sclerosing cholangitis syndrome (OMIM:607626)
- PMVK (phosphomevalonate kinase): porokeratosis 1, Mibelli type (OMIM:175800)
- NIPAL4 (NIPA like domain containing 4): autosomal recessive congenital ichthyosis 6 (OMIM:612281, 6/23)
- FLG2 (filaggrin 2): peeling skin syndrome 6 (OMIM:618084)
- CARD14 (caspase recruitment domain family member 14): familial pityriasis rubra pilaris (OMIM:173200); psoriasis 2 (OMIM:602723)

Further genes annotated to more specific terms (3):
KRT10, KRT13, PIK3CA
